Organism: Homo sapiens
Source: miRecords validated targets

Validated targets (2):
- GLI1 (GLI family zinc finger 1): PMID 18756266
- SMO (smoothened, frizzled class receptor): PMID 18756266

microRNA: hsa-miR-324-5p
